Organism: Homo sapiens
Source: Harmonizome dataset GeneRIF Biological Term Annotations
Set type: biological term
Association: gene-biological term associations from literature-supported statements describing functions of genes
Measurement: association by literature curation

Genes (21):
STX11 PTGS2 TP53 FGF2 TUBA1A HLA-DRB1 U2AF2 TAC3 PRKCA CD38 VKORC1 HSPA8 BCL6 HECTD1 CHL1 DPP10 WAS CSMD1 KRAS XIAP VEGFA

Set: call
